Phenotype: increased wet-to-dry lung weight ratio
Species: Mus musculus
Database: Mouse Genome Informatics, Mammalian Phenotype annotations of single-gene genotypes
Description: an increase in the ratio of wet lung weight (measured immediately after lung excision) to oven-dried lung weight relative to control samples; may reflect an inability to expel remaining amniotic fluid out of the lungs during or shortly after birth, or increased fluid accumulation (pulmonary edema) and/or tissue damage after lung injury
Identifier: MP:0011163
Synonyms: increased wet lung weight
Parent terms: is a abnormal wet-to-dry lung weight ratio

Genes whose perturbation gives this phenotype (4):
- Abca3 (ATP-binding cassette, sub-family A member 3): Abca3<tm1Nina>/Abca3<tm1Nina> PMID:17267394
- Cela1 (chymotrypsin-like elastase family, member 1): Cela1<em1Rjv>/Cela1<em1Rjv> PMID:29420065
- Nfib (nuclear factor I/B): Nfib<tm1Hsch>/Nfib<tm1Hsch> PMID:11850179; Nfib<tm1Hsch>/Nfib<+> PMID:11850179
- Scnn1g (sodium channel, nonvoltage-gated 1 gamma): Scnn1g<tm1Bhk>/Scnn1g<tm1Bhk> PMID:9788978
